Organism: Homo sapiens
Source: Harmonizome dataset HMDB Metabolites of Enzymes
Set type: metabolite
Association: protein-metabolite associations by manual literature curation
Measurement: association by literature curation

Genes (42):
- CEPT1 (choline/ethanolamine phosphotransferase 1)
- PLA2G3 (phospholipase A2 group III)
- PLTP (phospholipid transfer protein)
- ATP10D (ATPase phospholipid transporting 10D (putative))
- PLD1 (phospholipase D1)
- ATP8B4 (ATPase phospholipid transporting 8B4 (putative))
- PLD3 (phospholipase D family member 3)
- PLSCR3 (phospholipid scramblase 3)
- ATP11C (ATPase phospholipid transporting 11C (ATP11C blood group))
- PLA2G4B (phospholipase A2 group IVB)
- ATP8B1 (ATPase phospholipid transporting 8B1)
- ATP10A (ATPase phospholipid transporting 10A (putative))
- PLA2G4A (phospholipase A2 group IVA)
- PLD4 (phospholipase D family member 4)
- PLA2G2E (phospholipase A2 group IIE)
- PLSCR1 (phospholipid scramblase 1)
- SELENOI (selenoprotein I)
- NAPEPLD (N-acyl phosphatidylethanolamine phospholipase D)
- PLSCR2 (phospholipid scramblase 2)
- PEMT (phosphatidylethanolamine N-methyltransferase)
- PLD2 (phospholipase D2)
- PLSCR5 (phospholipid scramblase family member 5)
- PLA2G2F (phospholipase A2 group IIF)
- PLSCR4 (phospholipid scramblase 4)
- PLA2G10 (phospholipase A2 group X)
- PEBP1 (phosphatidylethanolamine binding protein 1)
- ATP11A (ATPase phospholipid transporting 11A)
- PLA2G2D (phospholipase A2 group IID)
- PEBP4 (phosphatidylethanolamine binding protein 4)
- PLA2G12B (phospholipase A2 group XIIB)
- ATP11B (ATPase phospholipid transporting 11B (putative))
- PLA2G1B (phospholipase A2 group IB)
- ATP8A1 (ATPase phospholipid transporting 8A1)
- ABHD4 (abhydrolase domain containing 4, N-acyl phospholipase B)
- ATP8B2 (ATPase phospholipid transporting 8B2)
- PISD (phosphatidylserine decarboxylase)
- ATP8A2 (ATPase phospholipid transporting 8A2)
- PLA2G6 (phospholipase A2 group VI)
- ATP10B (ATPase phospholipid transporting 10B (putative))
- ATP9A (ATPase phospholipid transporting 9A)
- ATP8B3 (ATPase phospholipid transporting 8B3)
- PLA2G5 (phospholipase A2 group V)

Set: PE(18:3(6Z,9Z,12Z)/20:5(5Z,8Z,11Z,14Z,17Z))
Link: http://www.hmdb.ca/metabolites/HMDB09137
